Gene list: PMC10165028-mmc4.xlsx-PG IR cellChat-Unnamed 8 INSR
Species: Homo sapiens
Database: Enrichr library Rummagene kinases
Study: PMC10165028
Set type: gene sets mined from supplementary tables of open-access papers
Resource: https://rummagene.com/

Genes (59):
- AGRN (agrin)
- ALCAM (activated leukocyte cell adhesion molecule)
- APP (amyloid beta precursor protein)
- CALCR (calcitonin receptor)
- CD22 (CD22 molecule)
- CD226 (CD226 molecule)
- CD274 (CD274 molecule)
- CD52 (CD52 molecule)
- CD6 (CD6 molecule)
- CD70 (CD70 molecule)
- CD86 (CD86 molecule)
- CD96 (CD96 molecule)
- CDH1 (cadherin 1)
- CDH5 (cadherin 5)
- CHDH (choline dehydrogenase)
- CRYGC (crystallin gamma C)
- EGF (epidermal growth factor)
- ENTPD1 (ectonucleoside triphosphate diphosphohydrolase 1)
- ESAM (endothelial cell adhesion molecule)
- F11R (F11 receptor)
- FASLG (Fas ligand)
- FCER2 (Fc epsilon receptor II)
- FN1 (fibronectin 1)
- ICOS (inducible T cell costimulator)
- IGF1 (insulin like growth factor 1)
- IL16 (interleukin 16)
- IL1A (interleukin 1 alpha)
- IL2 (interleukin 2)
- IL6 (interleukin 6)
- KIT (KIT proto-oncogene, receptor tyrosine kinase)
- LCK (LCK proto-oncogene, Src family tyrosine kinase)
- LIFR (LIF receptor subunit alpha)
- MIF (macrophage migration inhibitory factor)
- MPZ (myelin protein zero)
- NAMPT (nicotinamide phosphoribosyltransferase)
- NGF (nerve growth factor)
- PDCD1LG2 (programmed cell death 1 ligand 2)
- PECAM1 (platelet and endothelial cell adhesion molecule 1)
- PROS1 (protein S)
- PTN (pleiotrophin)
- PTPRC (protein tyrosine phosphatase receptor type C)
- PTPRM (protein tyrosine phosphatase receptor type M)
- PVR (PVR cell adhesion molecule)
- RNASE2 (ribonuclease A family member 2)
- RNASE3 (ribonuclease A family member 3)
- SELL (selectin L)
- SELPLG (selectin P ligand)
- SEMA3F (semaphorin 3F)
- SPP1 (secreted phosphoprotein 1)
- THBS1 (thrombospondin 1)
- THY1 (Thy-1 cell surface antigen)
- TNF (tumor necrosis factor)
- TNFRSF9 (TNF receptor superfamily member 9)
- TNFSF10 (TNF superfamily member 10)
- TNFSF12 (TNF superfamily member 12)
- TNFSF12-TNFSF13 (TNFSF12-TNFSF13 readthrough)
- TNFSF13B (TNF superfamily member 13b)
- VEGFA (vascular endothelial growth factor A)
- VTN (vitronectin)
